Transcription factor: ZNF326 (zinc finger protein 326)
Species: Homo sapiens
Database: ChEA3 tissue library, urinary
Content: genes co-expressed with the factor in samples of this tissue

Co-expressed genes (300):
FAM161A, CEP135, TUT4, SRSF11, PRPF38B, TRMT13, RSRC2, MTF2, ARID4B, ZRANB2, DHX36, CCDC66, PNN, NAA16, YTHDC1, CEP95, KIF3A, CLHC1, PRPF38A, HNRNPR, ZC3H8, SREK1, DCAF16, SFPQ, FAM133B,
EXOG, SRSF10, CEP78, SRSF4, THUMPD2, DDX46, IFT54, PPIG, GCFC2, ABI2, DOCK7, FNBP1P1, TRA2B, FUBP1, RP11-762H8.2, HNRNPDL, NKTR, ARL13B, ZRANB3, U2SURP, NEMF, ZC3H13, RBM41, TSLIG2, GTPBP8,
CCDC138, RBM25, C1orf52, CEP162, CHORDC1, MTERF4, SENP7, CEP290, MYSM1, TRA2A, ZNF660, SRRM1, SCYL3, NKAPD1, CENPC, CEP57, BOD1L1, SRSF12, TTC14, USP48, CEP63, CEP83, OSGEP, RPAIN, WDR33,
ZNG1B, PRP4K, SFSWAP, RPL32P3, RRP15, DDX52, REST, RP5-994D16.11, PRPF40A, PMS1, FLVCR1, NASP, CEP97, RPS6KA6, LUC7L3, HNRNPA3, MRE11, ARHGEF26, FSAF1, FAIM, RBM26, AASDH, RSF1, UPF3B, PHF14,
PIGM, N4BP2, TUBD1, ZNF669, ZNF121, C2orf68, SLF1, FRA10AC1, KIN, LUC7L, MPHOSPH10, CWC22, HAUS3, C8orf44, DNAJC2, ANKRD26, SMARCC1, ZNF620, SHOX, PBRM1, ANKRD36B, USP49, MIER1, ZNF286A, GLMN,
DDX55, CRLF3, RFC1, LRRC34, ORC2, CCDC18, FAM204A, PPIL4, TPR, HNRNPU, CEP57L1, TCERG1, CYP20A1, ZNF397, ODR4, NOL8, TSGA10, PPIL3, THOC2, LCORL, RBBP6, UPF3A, RPGRIP1L, CIRSR, EFCAB7,
EGFEM1P, ZNF197, ZNF100, ZC3H14, TMA16, ZNF644, ZNF714, BCLAF1, PNISR, PRR3, ITGB3BP, CCAR1, ZGRF1, ANGEL2, HDIP1, CCDC88A, ZNF721, ZNF280B, GIGYF2, GPATCH11, HMGXB4, GPALPP1, ZCCHC9, ZMYM6, TEX10,
SPDYA, DRC9, SLC4A1AP, METTL14, CHD1, PIBF1, ZCCHC8, DNAJB7, EIF5B, ATRX, CPAP, RUFY2, CCDC191, NPHP1, NAA15, CCDC77, OTUD3, RP11-1264N5.1, SMARCAD1, EBLN2, ABHD18, ZNF195, LARP1B, MAK, EXOSC9,
BARD1, ZMYM1, FNBP4, AC026348.1, DNAAF10, POU2F1, LUC7L2, TTF1, PRPF3, HP1BP3, POGZ, S100PBP, ISY1, CCP110, CCDC14, TFDP2, ZNF35, EFCAB10, SMC3, GMCL1, GSTCD, GPRASP3, ZBTB35, GPBP1, TADA2A,
ZNF621, RFTN2, PHAX, NGLY1, PTBP2, RP11-271C24.3, NPHP3, KLHL27, MIS18BP1, KNOP1, SECISBP2, KRR1, ICE2, HDAC2, ORC6, LRRIQ1, SMC6, ESF1, NAALAD2, BPTF, GEN1, IWS1, NEK1, RP11-102M11.1, BRD8,
RP1-217P22.2, CLSPN, MNS1, VCPKMT, DYNLT2B, RBM17, LRRFIP1P1, ST7L, TLE4, RBBP4, SNIP1, CYP27C1, TASOR, C3orf62, TCEAL5, TEFM, SENP6, NUDT17, AHI1, RSBN1L, CLCC1, ANP32E, RPSAP48, PAPOLG, RP11-115A14.1,
PARP11, KIF15, DMAP1, ZNF2, NUDCD2, CHRNA7, AFG2A, NOM1, CSPP1, RP11-261B23.2, KHDC4, EZH2, ARL17B, DCLRE1C, RBP1, LRRC69, PPWD1, ZMYM5, PCDH9, ASB14, SENP5, ESCO2, MCM8, ZNF738, CFAP210
